# PMC5054603 F3

Organism: Homo sapiens
Source: Enrichr library PFOCR Pathways 2023
Set type: genes read from a pathway figure of a published paper
Resource: https://pfocr.wikipathways.org/

Genes (84):
ADCY4, GNG8, GNAL, GABRA4, GABRE, ADCY6, JAK2, PIK3R3, GABRA3, GNG5-PS, KCNJ6, MAPK1, GABRQ, GNG13, GABRA2, KIF5C, GNG11, GABRG3, GRIA2, GNAI2, PPP2R5E, PIK3R5, NSF, MAPK13, GNG3,
FYN, ADCY3, GPHN, GNGT2, GABRG1, ADCY5, KIF5A, PRKACA, GNG10, GABARAP, GABRP, FOS, AKT3, GNGT1, CAMK2A, ADCY8, MAPK9, PRKCA, TRAK2, GSK3B, GABRA6, GNAQ, MAPK8, GSK3A, PRKACB,
GNB5, PLCB2, MAPK10, ADCY2, GABBR2, CAMK2B, ADCY7, PLCL1, ADCY1, GNB3, GRIA1, GABRB3, GNB1, GNB2, GABRG2, ATF2, GNG5, HAP1, GNAI3, GNG7, BCL2, GNAO1, GNG12, DRD3, GNG2,
GNB4, PPP2CB, MAPK3, GABRB2, DRD4, GNAI1, GNG4, GABRD, CHRNA6

Study: PMC5054603
